regulation of receptor-mediated endocytosis
Rattus norvegicus, Gene Ontology annotations

Any process that modulates the frequency, rate or extent of receptor mediated endocytosis, the uptake of external materials by cells, utilizing receptors to ensure specificity of transport.

Identifier: GO:0048259
Synonyms: regulation of receptor mediated endocytosis
Parent terms: is a regulation of endocytosis; is a regulation of vesicle-mediated transport
Regulates: regulates receptor-mediated endocytosis
Child terms with annotated genes: regulation of receptor internalization (99); positive regulation of receptor-mediated endocytosis (62); negative regulation of receptor-mediated endocytosis (35); regulation of clathrin-dependent endocytosis (18)
Aspect: biological process
Evidence codes: IBA biological aspect of ancestor; IDA direct assay; IEA electronic annotation; ISO sequence orthology; ISS sequence or structural similarity

Genes annotated directly (5):
- Ankrd13a (ankyrin repeat domain 13a): involved in, IBA
- Ankrd13d (ankyrin repeat domain 13D): involved in, IBA
- Cd2ap (CD2-associated protein): involved in, IDA PMID:15001553
- Lrpap1 (LDL receptor related protein associated protein 1): involved in, ISS; IEA; ISO
- Synj1 (synaptojanin 1): involved in, IEA

Further genes annotated to more specific terms (143):
- Wasl (WASP like actin nucleation promoting factor)
- Iqsec2 (IQ motif and Sec7 domain ArfGEF 2)
- Dlg4 (discs large MAGUK scaffold protein 4)
- Hfe (homeostatic iron regulator)
- Ldlrap1 (low density lipoprotein receptor adaptor protein 1)
- Ppt1 (palmitoyl-protein thioesterase 1)
- Mir199a2 (microRNA 199a-2)
- Necab2 (N-terminal EF-hand calcium binding protein 2)
- Pip5k1c (phosphatidylinositol-4-phosphate 5-kinase type 1 gamma)
- Lrrtm1 (leucine rich repeat transmembrane neuronal 1)
- B2m (beta-2 microglobulin)
- Ncdn (neurochondrin)
- Syne1 (spectrin repeat containing nuclear envelope protein 1)
- Sfrp4 (secreted frizzled-related protein 4)
- Arap1 (ArfGAP with RhoGAP domain, ankyrin repeat and PH domain 1)
- Flot1 (flotillin 1)
- Apoc3 (apolipoprotein C3)
- Gsg1l (GSG1-like)
- H1f1 (H1.1 linker histone, cluster member)
- Syt17 (synaptotagmin 17)
- Hap1 (huntingtin-associated protein 1)
- Lrp1 (LDL receptor related protein 1)
- Dkk1 (dickkopf WNT signaling pathway inhibitor 1)
- Abca2 (ATP binding cassette subfamily A member 2)
- Cd63 (Cd63 molecule)
- Drd2 (dopamine receptor D2)
- Ahi1 (Abelson helper integration site 1)
- Hamp (hepcidin antimicrobial peptide)
- Mtmr2 (myotubularin related protein 2)
- Syk (spleen associated tyrosine kinase)
- Itgb3 (integrin subunit beta 3)
- Akap5 (A-kinase anchoring protein 5)
- Tnk2 (tyrosine kinase, non-receptor, 2)
- Wdr54 (WD repeat domain 54)
- Arrb1 (arrestin, beta 1)
- Fmr1 (fragile X messenger ribonucleoprotein 1)
- Bmp2k (BMP-2 inducible kinase)
- Ccl19 (C-C motif chemokine ligand 19)
- Nedd4l (NEDD4 like E3 ubiquitin protein ligase)
- Insr (insulin receptor)
- Pcsk9 (proprotein convertase subtilisin/kexin type 9)
- Atad1 (ATPase family, AAA domain containing 1)
- Magi2 (membrane associated guanylate kinase, WW and PDZ domain containing 2)
- Sgip1 (SH3GL interacting endocytic adaptor 1)
- Sdcbp (syndecan binding protein)
- Mib2 (MIB E3 ubiquitin protein ligase 2)
- Pld2 (phospholipase D2)
- Vtn (vitronectin)
- Dab2 (DAB adaptor protein 2)
- Rabep1 (rabaptin, RAB GTPase binding effector protein 1)
- Iqsec1 (IQ motif and Sec7 domain ArfGEF 1)
- Rala (RAS like proto-oncogene A)
- Dnajc6 (DnaJ heat shock protein family (Hsp40) member C6)
- Tamalin (trafficking regulator and scaffold protein tamalin)
- Smap1 (small ArfGAP 1)
- Angpt1 (angiopoietin 1)
- Arf1 (ARF GTPase 1)
- Pard3 (par-3 family cell polarity regulator)
- Sh3gl3 (SH3 domain containing GRB2 like 3, endophilin A3)
- Cbl (Cbl proto-oncogene)
- Mdm2 (MDM2 proto-oncogene)
- Atxn2 (ataxin 2)
- Adipoq (adiponectin, C1Q and collagen domain containing)
- Vegfa (vascular endothelial growth factor A)
- Grem1 (gremlin 1, DAN family BMP antagonist)
- Lrrtm2 (leucine rich repeat transmembrane neuronal 2)
- Iqsec3 (IQ motif and Sec7 domain ArfGEF 3)
- Arc (activity-regulated cytoskeleton-associated protein)
- Sh3gl2 (SH3 domain containing GRB2 like 2, endophilin A1)
- Rnf220 (ring finger protein 220)
- Ap2a1 (adaptor related protein complex 2 subunit alpha 1)
- Neu3 (neuraminidase 3)
- Ntf3 (neurotrophin 3)
- Apoc2 (apolipoprotein C2)
- Hip1 (huntingtin interacting protein 1)
- Nsf (N-ethylmaleimide sensitive factor, vesicle fusing ATPase)
- Ccr7 (C-C motif chemokine receptor 7)
- Ubqln2 (ubiquilin 2)
- Rab21 (RAB21, member RAS oncogene family)
- Napb (NSF attachment protein beta)
- Mir106a (microRNA 106a)
- Tspan7 (tetraspanin 7)
- Ccl21 (C-C motif chemokine ligand 21)
- Ankrd13b (ankyrin repeat domain 13B)
- Cblb (Cbl proto-oncogene B)
- Snap91 (synaptosome associated protein 91)
- Pacsin1 (protein kinase C and casein kinase substrate in neurons 1)
- Tbc1d5 (TBC1 domain family, member 5)
- Tf (transferrin)
- Mir185 (microRNA 185)
- Aak1 (AP2 associated kinase 1)
- Ophn1 (oligophrenin 1)
- Rin3 (Ras and Rab interactor 3)
- Synj2bp (synaptojanin 2 binding protein)
- Dnm2 (dynamin 2)
- Mir17 (microRNA 17)
- Egf (epidermal growth factor)
- Ush1g (USH1 protein network component sans)
- Drd4 (dopamine receptor D4)
- Unc119 (unc-119 lipid binding chaperone)
- Mkln1 (muskelin 1)
- Mir27b (microRNA 27b)
- Nedd4 (NEDD4 E3 ubiquitin protein ligase)
- Vac14 (VAC14 component of PIKFYVE complex)
- Susd4 (sushi domain containing 4)
- Picalm (phosphatidylinositol binding clathrin assembly protein)
- Drd3 (dopamine receptor D3)
- Kif3a (kinesin family member 3a)
- Plcg2 (phospholipase C, gamma 2)
- Serpine1 (serpin family E member 1)
- Aplnr (apelin receptor)
- Sele (selectin E)
- C3 (complement C3)
- Rnf216 (ring finger protein 216)
- Anxa2 (annexin A2)
- Apln (apelin)
- App (amyloid beta precursor protein)
- Usp46 (ubiquitin specific peptidase 46)
- Ccdc32 (coiled-coil domain containing 32)
- Rspo1 (R-spondin 1)
- Ap2m1 (adaptor related protein complex 2 subunit mu 1)
- Sirt2 (sirtuin 2)
- Rnf34 (ring finger protein 34)
- Lpar1 (lysophosphatidic acid receptor 1)
- Arrb2 (arrestin, beta 2)
- Syt11 (synaptotagmin 11)
- Rabgef1 (RAB guanine nucleotide exchange factor 1)
- Il4 (interleukin 4)
- Mir205 (microRNA 205)
- Dgkd (diacylglycerol kinase, delta)
- Nrg1 (neuregulin 1)
- Pick1 (protein interacting with PRKCA 1)
- Wnt3a (Wnt family member 3A)
- Hpca (hippocalcin)
- Clu (clusterin)
- Apoc1 (apolipoprotein C1)
- Plk2 (polo-like kinase 2)
- Numb (NUMB, endocytic adaptor protein)
- Ptpn5 (protein tyrosine phosphatase, non-receptor type 5)
- Dtnbp1 (dystrobrevin binding protein 1)
- Bicd1 (BICD cargo adaptor 1)
- Efnb2 (ephrin B2)
- Scrib (scribble planar cell polarity protein)
